P00016 Cytoskeletal regulation by Rho GTPase
Mus musculus, miEAA, miRWalk Pathways mature

microRNAs (30):
- mmu-miR-340-5p
- mmu-miR-425-5p
- mmu-miR-223-3p
- mmu-miR-883a-5p
- mmu-miR-511-3p
- mmu-miR-19b-3p
- mmu-miR-124-3p
- mmu-miR-134-5p
- mmu-miR-136-5p
- mmu-miR-24-3p
- mmu-miR-541-5p
- mmu-miR-22-3p
- mmu-miR-30e-5p
- mmu-miR-758-3p
- mmu-miR-148a-3p
- mmu-miR-7b-5p
- mmu-miR-17-5p
- mmu-miR-34b-5p
- mmu-miR-301b-3p
- mmu-miR-29b-3p
- mmu-miR-1a-3p
- mmu-miR-34a-5p
- mmu-mir-29a
- mmu-miR-297a-5p
- mmu-let-7b-5p
- mmu-miR-15a-5p
- mmu-miR-324-3p
- mmu-miR-29a-3p
- mmu-miR-9-5p
- mmu-miR-133a-3p
